# RNA polymerase II CTD heptapeptide repeat kinase activity

Organism: Saccharomyces cerevisiae S288C
Source: Gene Ontology annotations
Aspect: molecular function
Evidence codes: IBA biological aspect of ancestor; IDA direct assay; IEA electronic annotation; IMP mutant phenotype

Catalysis of the reaction: ATP + RNA polymerase II large subunit CTD heptapeptide repeat (consensus YSPTSPS) = ADP + H+ + phosphorylated RNA polymerase II.

Genes annotated directly (4):
- CTK1 (cyclin-dependent serine/threonine protein kinase CTK1): enables, IEA; IBA
- KIN28 (TFIIH complex serine/threonine-protein kinase subunit KIN28): enables, IDA PMID:7760796; IDA PMID:9702190; IMP PMID:9702190; IEA; 1 more
- SGV1 (cyclin-dependent serine/threonine protein kinase SGV1): enables, IDA PMID:11390638; IEA; IBA
- SSN3 (cyclin-dependent serine/threonine protein kinase SSN3): enables, IDA PMID:9702190; IMP PMID:9702190; IEA

Complexes and other annotated entities (4):
- BUR1-BUR2 kinase complex: enables, IDA PMID:11390638
- Carboxy-terminal domain protein kinase complex: enables, IDA PMID:11118453
- General transcription factor complex TFIIK: enables, IDA PMID:11839796
- General transcription factor TFIIH complex: enables, IDA PMID:19679665

Identifier: GO:0008353
Synonyms: RNA polymerase II carboxy-terminal domain kinase activity
Parent terms: is a protein serine/threonine kinase activity; is a RNA polymerase II CTD heptapeptide repeat modifying activity
